Organism: Homo sapiens
Source: Harmonizome dataset GO Biological Process Annotations 2023
Set type: biological process
Association: gene-biological process associations from curated gene annotations
Measurement: association by literature curation

Genes (20):
BACH1, BRD4, CDK14, CDK15, CDK16, CDK17, CDK18, CDK5, E2F1, E2F2, E2F7, ESRRB, GFI1, HINFP, ID2, KLF11, NPAT, RB1, TFDP1, ZPR1

Set: regulation of transcription involved in G1/S transition of mitotic cell cycle
Any process that regulates transcription such that the target genes are involved in the transition between G1 and S phase of the mitotic cell cycle. (Gene Ontology, GO_0000083)
Link: http://amigo.geneontology.org/amigo/term/GO_0000083
